Organism: Rattus norvegicus
Source: Gene Ontology annotations
Aspect: biological process
Evidence codes: IEA electronic annotation

Genes annotated directly: involved in, IEA (4):
Gpd1l2 Gpd1 Gpd1l3 Gpd1l

GO term: glycerol-3-phosphate catabolic process
The chemical reactions and pathways resulting in the breakdown of glycerol-3-phosphate, a phosphoric monoester of glycerol.
Identifier: GO:0046168
Synonyms: glycerol-3-phosphate breakdown; glycerol-3-phosphate catabolism; glycerol-3-phosphate degradation
Parent terms: is a glycerol-3-phosphate metabolic process; is a organophosphate catabolic process; is a carbohydrate derivative catabolic process
